Set: leukoaraiosis
Species: Homo sapiens
Database: Harmonizome dataset GeneRIF Biological Term Annotations
Set type: biological term
Association: gene-biological term associations from literature-supported statements describing functions of genes
Measurement: association by literature curation

Genes (12):
COL4A1, AQP4, APOE, ACE, KLC1, SLC25A27, MTHFR, TGFB1, NOS3, MMP9, CRP, MMP3
